Compounds and their targets, DrugCentral
Organism: Cercopithecine herpesvirus 1

brivudine: Thymidine kinase (UL23; pIC50 4.49; kinase)
edoxudine: Thymidine kinase (UL23; pIC50 6.82; kinase)
idoxuridine: Thymidine kinase (UL23; pIC50 5.82; kinase)
penciclovir: Thymidine kinase (UL23; pIC50 4.07; kinase)
trifluridine: Thymidine kinase (UL23; pIC50 5.7; kinase)
